Gene set: KALS-1
Species: Homo sapiens
Database: Harmonizome dataset COSMIC Cell Line Gene Mutation Profiles
Set type: cell line
Association: gene-cell line associations by mutation of gene in cell line
Measurement: gene mutation by data aggregation

Genes (451):
AASDH ABCA13 ABT1 ACBD4 ACBD6 ACOXL ACSBG1 ACSL3 ADCYAP1R1 AHNAK AKAP6 ALLC ALPI AMY1C ANK2 ANO1 ANO7 AP3B2 ARHGEF3 ARVCF ATAD2 ATP10A ATP1A1 ATP2C1 ATP8B3
ATP9B ATXN3 BAG2 BAHCC1 BBS9 BIRC6 BPTF BRCA2 BRD10 BSPRY CACNA1C CACNA1D CACNA1G CACNG6 CALML6 CARD11 CBFA2T3 CCDC144A CD109 CD2AP CD58 CDH20 CDHR1 CDK5RAP2 CDKN2C
CELA2B CELSR3 CEP152 CEP192 CEP290 CFHR2 CGN CHCHD5 CHD5 CHST11 CHSY3 CLCC1 CMPK2 CMTR1 CNTNAP3 COL11A1 COL12A1 COL5A1 COPG1 COX10 COX18 COX5A CPZ CR1L CRAMP1
CRBN CSF2RB CSMD3 CSN1S1 CSRP2 CSTF2T CYB5D2 CYP21A2 CYP2A6 DCC DENND1B DGCR2 DHX34 DIAPH1 DIP2B DIRAS3 DISP2 DLC1 DNAH11 DNAH17 DNAH3 DNAH9 DNAJB8 DNER DOCK1
DOCK2 DOCK3 DPEP1 DQX1 DRC7 DSCAML1 DST DYRK4 EGFR ELAPOR2 ELAVL3 EP300 EPG5 EPHA10 EPHA2 EPHB2 EPS8L1 ERC1 EVC EVPL EYS FAM120B FAM161B FAM47A FAT1
FBN3 FBXL22 FBXO30 FBXO34 FCAR FCGR2A FCHSD2 FCRLB FGD2 FLG FOXP2 FRYL FUT8 G3BP2 GABRA1 GABRB1 GALNT9 GAS2L3 GHSR GIPC2 GK2 GLI3 GLUD2 GOLGA6C GPLD1
GPR160 GSE1 H1-8 H3-7 H4C7 HAS3 HCN2 HDAC4 HERC1 HLA-C HMCN1 HOXD4 HSPG2 HYDIN IBSP IGF1R IL12RB2 IL17RB IL2RA IL5RA IMP4 IP6K3 ITGA9 ITM2C ITPKB
ITPR1 ITPR3 KANK1 KATNIP KCNJ8 KCNU1 KCTD20 KCTD21 KDR KEAP1 KIAA1671 KIAA1755 KIF1A KIF4B KLHL1 KLHL36 KMO KMT2C KRT17 KRT5 LARS2 LDLR LIG1 LMCD1 LPIN3
LRIF1 LRP1B LRRC10 LRRC43 LRRC66 LRRC8D LTK LTN1 MAB21L1 MAPK7 MARCHF4 MARCO MAST3 MATN2 MCM5 MCTP2 MDC1 MFHAS1 MGAM MIA2 MID2 MMEL1 MS4A5 MTCP1 MTDH
MTOR MUC16 MUC4 MXRA5 MYBBP1A MYH2 MYH8 MYO1C MYO3A MYO9A NAALADL2 NACAD NAV3 NBPF20 NCAN NCAPD2 NCKAP5 NDUFS7 NEB NECTIN4 NEDD1 NEK5 NF1 NFIA NHSL1
NKRF NOMO1 NOP14 NOS1 NOX3 NPHP3 NPM1 NR0B1 NRG2 NVL OCSTAMP OPN5 OR2F2 OR2T4 OR5D3 OR5K1 OR5K3 OR5T1 OR6C75 OTOGL OTOL1 P2RY11 PARP8 PCDH7 PCDHB15
PCDHGA1 PCDHGB7 PDE1A PDE4DIP PDGFRA PDGFRB PDPR PELP1 PER2 PGAP1 PGLYRP1 PHLPP2 PIK3R2 PITX1 PJA1 PKD1L2 PKD1L3 PKDREJ PKN1 PKP1 PKP4 PLA2G3 PLAC1 PLAU PLXNA3
POLH POR POU5F1B PPAN-P2RY11 PPEF2 PPP1R10 PPP5C PPP6R1 PRAME PRDM2 PRLR PRMT9 PRPF40B PRR22 PSMC1 PSMD10 PSTPIP2 PTDSS1 PTEN PTK2B PTPRA PTPRD PTRH1 PUM1 QRICH2
R3HDM1 RAB34 RAPGEF2 RASAL2 RB1 RBM15 REPIN1 REST RGPD3 RIPOR3 RNF213 ROS1 RPL6 RSPH1 RUFY2 SATB2 SCARB2 SCN8A SDC3 SEMA4F SERBP1 SERPINA10 SERPINA5 SERPINB3 SETD6
SFSWAP SH3BP4 SIMC1 SIX2 SIX6 SKAP2 SLC10A5 SLC12A8 SLC16A12 SLC26A7 SLC35G5 SLC9A2 SLFN11 SLX4 SMPD3 SNTB1 SNTG2 SPATA31B1P SPEG SRMS SRRT STAB2 STAT6 STEAP1B STK32B
SULF2 SUPV3L1 SYTL3 SYTL5 TAB2 TACO1 TAF6 TAOK1 TBX20 TCF3 TCHH TDRD6 TENM4 TGIF2LX THAP12 THOC2 TIMM50 TLCD2 TLE2 TLN2 TMEM132A TMEM51 TNFRSF6B TOGARAM2 TP53
TRAPPC9 TRIM16 TRIM72 TRIOBP TSC22D4 TSLIG3A TSNARE1 TTC8 TTN TUBB6 TXK TXNIP TXNL4A UBR1 UBXN7 UFL1 UGT2A1 UGT2B10 UNC5B UNC79 UNK UPF3A USH2A USP30 USP34
UTS2 VAV2 VMP1 VN1R2 VPS50 VWF WFS1 WHRN WNT5B WWP1 YIPF7 ZDHHC1 ZFHX3 ZFHX4 ZMYM3 ZNF185 ZNF211 ZNF233 ZNF275 ZNF335 ZNF417 ZNF714 ZNF773 ZNF782 ZRSR2
ZZEF1
